Gene set: LMO2 26923725 Chip-Seq MACROPHAGESS Mouse
Species: Mus musculus
Database: Enrichr library ChEA 2022
Study: PMID:26923725
Set type: target genes near binding peaks of a transcription factor in ChIP experiments
Resource: https://maayanlab.cloud/chea3/

Genes (346):
Abca1, Abcb9, Ablim2, Acads, Acer2, Acot2, Adad1, Adam12, Adam29, Adcy7, Adra2b, Adra2c, Afg2a, Agps, Ahcyl2, Akap11, Akap13, Akt2, Anapc4, Ankib1, Ankle2, Ankrd34b, Ap1s1, Arhgap31, Ark2c,
Arl14, Arl6ip6, Arrdc3, Aspa, Ass1, Atf4, Atf7, Atg4d, Atg5, Atl2, Atp1a3, Atp8b3, Bag2, Bcas1, Bicd2, Bmp3, Bmpr1b, Boll, Brdt, Btbd2, Cabp7, Cacna1d, Cacna1i, Camk2a, Casz1,
Ccdc24, Ccdc34, Ccdc90b, Ccnj, Ccnl1, Ccr5, Cd28, Cd300lb, Cd70, Cdc37l1, Cdh11, Cdh13, Cdh20, Chchd3, Chd1, Clcn7, Clec4g, Clic6, Cmtm8, Col14a1, Col25a1, Crispld2, Crls1, Csnk1a1, Ctsk,
Cux2, Dad1, Dapk1, Dcaf6, Dclk3, Dcn, Dcun1d5, Ddx6, Dguok, Dhtkd1, Dhx40, Dip2b, Dlgap1, Dnaja2, Dpf3, Dzip1l, Ebf1, Efhd2, Egln3, Eif1ad, Eif4a2, Eif4ebp3, Ell, Ephb2, Esd,
Evpl, Fam81a, Fam98b, Fancd2, Fbxl13, Fbxo32, Fbxo36, Fbxo41, Fgf8, Fgfr2, Flad1, Fmnl2, Foxd3, Foxk1, Foxo1, Frs2, Fscb, Gabpa, Gabrb3, Galc, Galns, Garnl3, Gdi2, Gfod1, Gimap5,
Glmn, Glp2r, Gmcl1, Gprc5a, Gramd1b, Grk4, Grm4, Gse1, Gtf2h4, Gtsf1, Guca2a, Hcn1, Hdac7, Hectd2, Higd2a, Hivep3, Hmgn2, Hmgn3, Hmgn5, Hnf1b, Hnrnpd, Hnrnpr, Hs1bp3, Hs3st2, Hsbp1,
Hsd17b12, Hspb8, Icam2, Igf2r, Ikzf4, Il15, Il15ra, Impdh2, Ino80d, Inpp4b, Insc, Ip6k2, Iqsec1, Irs2, Itpka, Itsn1, Kcng1, Kctd17, Kctd20, Kif11, Kif26b, Klhl12, Klhl17, Klhl23, Ldlrad3,
Lef1, Lekr1, Lman2l, Lmx1b, Lpl, Lrba, Lrrn4cl, Lrrtm3, Macf1, Mansc1, Mapkap1, Mat2a, Matn1, Mbd5, Mdm2, Mef2c, Mex3b, Mgat5b, Mkln1, Mlh1, Mphosph6, Mrc1, Mrpl11, Mrps17, Mrps24,
Mrps25, Mtpn, Mtx2, Nanos3, Nat1, Drg1, Ndufs8, Nek5, Nes, Neurl1b, Nfat5, Nfatc3, Nfic, Noc3l, Nol11, Nphp4, Nr3c2, Nr4a1, Nrbf2, Nuf2, Numb, Otud7b, Oxr1, Pamr1, Parl,
Patz1, Pcbp1, Pde7b, Pdgfc, Phkb, Pigc, Pkdcc, Pla2g2f, Plag1, Plcg2, Plec, Plxnd1, Pnma1, Pnpla1, Poc1a, Pofut1, Polr1a, Pomt1, Pou4f2, Ppcdc, Ppm1g, Ppp4r4, Prcp, Prickle1, Proca1,
Prokr1, Prss48, Psd3, Psmb2, Psmd9, Ptcd3, Ptk2, Ptpn13, Rab10, Rab44, Rala, Raly, Ranbp1, Rasgrf2, Rbm17, Rcbtb2, Reep1, Rhob, Rnd1, Rnf150, Rnf32, Rnf4, Rsl24d1, Rundc3a, Runx1,
Sap30bp, Scamp2, Sdr42e1, Selp, Spic, Setd5, Sf3b1, Sh2d4a, Sh3rf3, Sil1, Sipa1l3, Slc12a7, Slc15a1, Slc17a5, Slc18a2, Slc1a4, Slc30a5, Slc35b1, Slc39a1, Slc6a17, Slco3a1, Smagp, Smg5, Smoc1, Smyd2,
Snai1, Snn, Snx13, Sorbs2, Sox6, Spocd1, Sppl3, Sqle, Srd5a2, St6galnac4, St6galnac5, St8sia2, Steap1, Stk35, Susd3, Sync, Synj2, Tbc1d22a, Tbx3, Tfdp2, Thbs1, Thoc7, Tmc7, Tmem126b, Tmem212,
Tmem25, Tnfrsf13b, Tor1a, Traf4, Trim36, Ttll7, Tuba1c, Uqcrc1, Usp38, Vax1, Vwa3a, Wasf2, Wipf2, Wscd2, Xcl1, Xtbd1, Ypel2, Zc3h12a, Zc3h13, Zc3h3, Zkscan2
